# Omipalisib

Organism: Homo sapiens
Source: KEA3, KinomeScan library
Content: kinases bound by a drug in KINOMEscan assays

Kinases bound (49):
MP2K3, PIK3CA, CSNK2A1, PI42C, TTK, MELK, GAK, MAPK8, PFCDPK1, PIK3CD, DSTYK, MTOR, PIK3CG, MP2K4, RIPK2, CLK1, BMP2K, RPS6KA5, CLK3, IRAK3, CLK2, HASP, RIOK1, MAPKAPK5, COQ8B,
MP2K7, EPHB6, AXL, PIK3C2B, AAK1, CLK4, PIK3CB, MAP3K19, PIK3C2G, NTRK3, BRAF, JAK1, PLK4, CDK19, CASK, MP2K5, MYLK, PAK3, IRAK1, STK16, RPS6KA1, PI4KB, BMPR2, CDK8
